# complement activation, GZMK pathway

Organism: Xenopus laevis
Source: Gene Ontology annotations
Aspect: biological process
Evidence codes: ISS sequence or structural similarity

Any process involved in the activation of any of the steps of the granzyme K pathway of the complement cascade which allows for the direct killing of microbes and the regulation of other immune processes.

Genes annotated directly (1):
- c3.L (complement C3 L homeolog): acts upstream of or within, ISS

Identifier: GO:0160257
Synonyms: complement activation, granzyme K pathway
Parent terms: is a complement activation; is a innate immune response
